GO term: oxoglutarate dehydrogenase (succinyl-transferring) activity
Species: Mus musculus
Database: Gene Ontology annotations
Description: Catalysis of the reaction: N(6)-[(R)-lipoyl]-L-lysyl-[dihydrolipoyllysine-residue succinyltransferase] + 2-oxoglutarate + H+ = N(6)-[(R)-S(8)-succinyldihydrolipoyl]-L-lysyl-[dihydrolipoyllysine-residue succinyltransferase] + CO2.
Identifier: GO:0004591
Synonyms: oxoglutarate dehydrogenase (lipoamide) activity
Parent terms: is a oxidoreductase activity, acting on the aldehyde or oxo group of donors, disulfide as acceptor
Aspect: molecular function
Evidence codes: IBA biological aspect of ancestor; IDA direct assay; IEA electronic annotation; ISO sequence orthology; ISS sequence or structural similarity

Genes annotated directly (2):
- Ogdhl (oxoglutarate dehydrogenase-like): enables, IEA
- Ogdh (oxoglutarate (alpha-ketoglutarate) dehydrogenase (lipoamide)): enables, IDA PMID:17322295; IEA; ISS; IBA; 2 more
